Organism: Mus musculus
Source: DIANA-TarBase v9

Targets supported by HITS-CLIP (8):
- Akap13 (A kinase anchor protein 13)
- Gas2l3 (growth arrest-specific 2 like 3)
- Gm10033 (predicted gene 10033)
- H3c2 (H3 clustered histone 2)
- Hic2 (hypermethylated in cancer 2)
- Pdp1 (pyruvate dehydrogenase phosphatase catalytic subunit 1)
- Rreb1 (ras responsive element binding protein 1)
- Taf4 (TATA-box binding protein associated factor 4)

Targets supported by HITS-CLIP, sRNA-Seq (11):
Dhcr24, Eef2, Tgfbr2, Srpk1, Rgmb, Appbp2, Nr3c1, Lig1, Lrpprc, Zfr, Gtf2f1

microRNA: mmu-miR-297c-5p
